# antigen processing and presentation of exogenous peptide antigen via mhc class i

Organism: Homo sapiens
Source: Harmonizome dataset GO Biological Process Annotations 2015
Set type: biological process

The process in which an antigen-presenting cell expresses a peptide antigen of exogenous origin on its cell surface in association with an MHC class I protein complex. The peptide antigen is typically, but not always, processed from a whole protein. Class I here refers to classical class I molecules. (Gene Ontology, GO_0042590)

Genes (76):
- B2M (beta-2-microglobulin)
- CALR (calreticulin)
- CD207 (CD207 molecule)
- CD36 (CD36 molecule (CD36 blood group))
- CTSS (cathepsin S)
- CYBA (cytochrome b-245 alpha chain)
- CYBB (cytochrome b-245 beta chain)
- FCER1G (Fc epsilon receptor Ig)
- FCGR1A (Fc gamma receptor Ia)
- FCGR1BP (Fc gamma receptor Ib, pseudogene)
- HLA-E (major histocompatibility complex, class I, E)
- HLA-F (major histocompatibility complex, class I, F)
- HLA-G (major histocompatibility complex, class I, G)
- IFI30 (IFI30 lysosomal thiol reductase)
- ITGAV (integrin subunit alpha V)
- ITGB5 (integrin subunit beta 5)
- LNPEP (leucyl and cystinyl aminopeptidase)
- NCF1 (neutrophil cytosolic factor 1)
- NCF2 (neutrophil cytosolic factor 2)
- NCF4 (neutrophil cytosolic factor 4)
- PDIA3 (protein disulfide isomerase family A member 3)
- PSMA1 (proteasome 20S subunit alpha 1)
- PSMA2 (proteasome 20S subunit alpha 2)
- PSMA3 (proteasome 20S subunit alpha 3)
- PSMA4 (proteasome 20S subunit alpha 4)
- PSMA5 (proteasome 20S subunit alpha 5)
- PSMA6 (proteasome 20S subunit alpha 6)
- PSMA7 (proteasome 20S subunit alpha 7)
- PSMA8 (proteasome 20S subunit alpha 8)
- PSMB1 (proteasome 20S subunit beta 1)
- PSMB10 (proteasome 20S subunit beta 10)
- PSMB11 (proteasome subunit beta 11)
- PSMB2 (proteasome 20S subunit beta 2)
- PSMB3 (proteasome 20S subunit beta 3)
- PSMB4 (proteasome 20S subunit beta 4)
- PSMB5 (proteasome 20S subunit beta 5)
- PSMB6 (proteasome 20S subunit beta 6)
- PSMB7 (proteasome 20S subunit beta 7)
- PSMB8 (proteasome 20S subunit beta 8)
- PSMB9 (proteasome 20S subunit beta 9)
- PSMC1 (proteasome 26S subunit, ATPase 1)
- PSMC2 (proteasome 26S subunit, ATPase 2)
- PSMC3 (proteasome 26S subunit, ATPase 3)
- PSMC4 (proteasome 26S subunit, ATPase 4)
- PSMC5 (proteasome 26S subunit, ATPase 5)
- PSMC6 (proteasome 26S subunit, ATPase 6)
- PSMD1 (proteasome 26S subunit, non-ATPase 1)
- PSMD10 (proteasome 26S subunit, non-ATPase 10)
- PSMD11 (proteasome 26S subunit, non-ATPase 11)
- PSMD12 (proteasome 26S subunit, non-ATPase 12)
- PSMD13 (proteasome 26S subunit, non-ATPase 13)
- PSMD14 (proteasome 26S subunit, non-ATPase 14)
- PSMD2 (proteasome 26S subunit ubiquitin receptor, non-ATPase 2)
- PSMD3 (proteasome 26S subunit, non-ATPase 3)
- PSMD4 (proteasome 26S subunit ubiquitin receptor, non-ATPase 4)
- PSMD5 (proteasome 26S subunit, non-ATPase 5)
- PSMD6 (proteasome 26S subunit, non-ATPase 6)
- PSMD7 (proteasome 26S subunit, non-ATPase 7)
- PSMD8 (proteasome 26S subunit, non-ATPase 8)
- PSMD9 (proteasome 26S subunit, non-ATPase 9)
- PSME1 (proteasome activator subunit 1)
- PSME2 (proteasome activator subunit 2)
- PSME3 (proteasome activator subunit 3)
- PSME4 (proteasome activator subunit 4)
- PSMF1 (proteasome inhibitor subunit 1)
- RPS27A (ribosomal protein S27a)
- SEC61A1 (SEC61 translocon subunit alpha 1)
- SEC61A2 (SEC61 translocon subunit alpha 2)
- SEC61B (SEC61 translocon subunit beta)
- SEC61G (SEC61 translocon subunit gamma)
- TAP1 (transporter 1, ATP binding cassette subfamily B member)
- TAP2 (transporter 2, ATP binding cassette subfamily B member)
- TAPBP (TAP binding protein)
- UBA52 (ubiquitin A-52 residue ribosomal protein fusion product 1)
- UBB (ubiquitin B)
- UBC (ubiquitin C)

Link: http://amigo.geneontology.org/amigo/term/GO:0042590
